VPS4B (Homo sapiens): relations recorded in curated interaction databases

VPS4B interacts with AHCYL1 (BioGRID) [PMID 22939629]; ATP5MC1 (BioGRID) [PMID 33961781]; ATXN1 (IntAct) [PMID 32814053]; BABAM1 (IntAct/BioGRID) [PMID 19615732]; BIRC2 (IntAct/BioGRID) [PMID 26186194, 28514442, 33961781]; BTF3 (BioGRID) [PMID 33644029]; CCNF (BioGRID) [PMID 36114006]; CFTR (IntAct) [PMID 26618866, 35156780]; CGAS (BioGRID) [PMID 30471916]; CHMP1A (IntAct/DIP/BioGRID/HPRD) [PMID 14505570, 17928862, 32296183]; CHMP1B (BIND/IntAct/DIP/HPRD) [PMID 14505570, 17928862]; CHMP2A (BIND/BioGRID/HPRD) [PMID 14505570, 15173323]; CHMP2B (IntAct/DIP) [PMID 17928862]; CHMP4A (BioGRID) [PMID 22939629]; CHMP5 (IntAct/BioGRID) [PMID 25416956, 32296183]; CLPP (BioGRID) [PMID 32628020]; CUL3 (IntAct/BioGRID) [PMID 21145461]; DDX39A (BioGRID) [PMID 32393512]; EFR3A (IntAct/BioGRID) [PMID 28514442]; EGFR (BioGRID) [PMID 24797263]; ELAVL1 (BioGRID) [PMID 19322201]; EPHA2 (IntAct/BioGRID) [PMID 26496610]; GRXCR1 (BioGRID) [PMID 33961781]; H1-5 (IntAct/BioGRID) [PMID 30021884]; HDAC1 (BioGRID) [PMID 34709266].
VPS4B interacts with HNF4A (BIND) [PMID 14988562]; HSPA8 (BioGRID) [PMID 27684187]; HTRA2 (BioGRID) [PMID 17266347]; HTT (IntAct) [PMID 32814053]; IGBP1 (BioGRID) [PMID 22939629]; IL1B (BioGRID) [PMID 32597834]; IST1 (BioGRID) [PMID 26344197]; ITPA (IntAct/BioGRID) [PMID 26186194, 28514442, 33961781]; JUP (BioGRID) [PMID 27684187]; KATNAL1 (IntAct/BioGRID) [PMID 32296183]; KDM1A (BioGRID) [PMID 34709266]; LARS1 (BioGRID) [PMID 27684187]; NSF (BioGRID) [PMID 26344197]; NUMA1 (IntAct/BioGRID) [PMID 30021884]; NUP214 (BioGRID) [PMID 22939629]; NXF1 (BioGRID) [PMID 22658674]; OGT (BioGRID) [PMID 32994395]; PDCD6IP (BioGRID) [PMID 14505570, 22939629]; PHB1 (BioGRID) [PMID 27025967]; PHF21A (BioGRID) [PMID 34709266]; PLEKHA4 (BioGRID) [PMID 31091453]; PPP1R8 (BioGRID) [PMID 26344197]; PRKCA (BioGRID) [PMID 26186194]; PRKN (BioGRID) [PMID 35256949]; RAB5B (BioGRID) [PMID 22939629].
VPS4B interacts with RALA (IntAct/BioGRID) [PMID 26496610]; RBM14 (IntAct/BioGRID) [PMID 26186194, 28514442, 33961781]; RCOR1 (BioGRID) [PMID 34709266]; RHOF (BioGRID) [PMID 31871319]; RIGI (BioGRID) [PMID 32513696]; RPL31 (BioGRID) [PMID 27684187]; RPS25 (BioGRID) [PMID 27684187]; SPOCK2 (BioGRID) [PMID 33961781]; TAF1 (BIND) [PMID 12808131]; TNIP2 (BioGRID) [PMID 27609421]; TRIM67 (BioGRID) [PMID 36215168]; TTC9C (BioGRID) [PMID 22939629]; TTLL12 (BioGRID) [PMID 22939629]; TUBB (BioGRID) [PMID 27684187]; TYMS (BioGRID) [PMID 22939629]; UBE2I (BioGRID) [PMID 34133714]; UBE4B (BioGRID) [PMID 22939629]; UBQLN1 (BioGRID) [PMID 22939629]; UBQLN4 (BioGRID) [PMID 22939629]; UBXN1 (BioGRID) [PMID 22939629]; USP34 (BioGRID) [PMID 22939629]; USP8 (BioGRID) [PMID 22939629]; VCP (BioGRID) [PMID 29540532]; VPS13A (BioGRID) [PMID 26344197]; VPS26A (BioGRID) [PMID 22939629].
VPS4B interacts with VPS45 (BioGRID) [PMID 26344197]; VPS4A (IntAct/BioGRID/HPRD) [PMID 11563910, 26186194, 28514442, 33961781]; VTA1 (IntAct/BioGRID) [PMID 26186194, 28514442]; YAP1 (BioGRID) [PMID 22939629]; YTHDF1 (BioGRID) [PMID 35831314]; ZFYVE19 (IntAct/BioGRID) [PMID 22939629, 25416956, 31515488, 32296183]; ZNF585B (BioGRID) [PMID 22939629]; ZNRD2 (BioGRID) [PMID 22939629]; ZPR1 (BioGRID) [PMID 22939629]; ZRANB1 (BioGRID) [PMID 35944360].
VPS4B is in a complex with VPS4A (IntAct) [PMID 14681455, 21925211].